Organism: Homo sapiens
Source: Enrichr library Orphanet Augmented 2021
Set type: genes associated with a disease
Resource: http://www.orphadata.org/

Genes (101):
AC112229, ADGRG6, AJUBA, ARHGEF16, ARHGEF28, BAIAP2L1, BCAR3, C6orf132, CARD10, CCNO, CHMP4C, CLDN12, CLDN4, CPS1, DCBLD1, DNAJC22, DSG2, DSP, EGFR, EMP2, EPB41L4B, EPHA2, ERRFI1, ESRP2, FAM114A1,
FAT1, FERMT1, FLNB, FOXA1, GDF15, GNG12, GNPNAT1, GPR39, GPRC5A, GPX8, GRB7, IL22RA1, ITGA2, KDELR2, KDELR3, KRT18, KRT8, KRT80, LAMA3, LAMC2, LPIN3, LRIG3, LRRC8E, MET, MISP,
MOCOS, MYO1B, MYO1C, NIPAL1, NQO1, OSMR, P4HA2, PAWR, PERP, PHLDA2, PITX1, PKP3, PLOD2, PPIC, PSORS1C1, PTGR1, PTPN14, PTPN3, PTPRF, RAI14, RHBDF1, RHOD, RHPN2, RIPK4, S100A16,
SDC1, SDC4, SFN, SH2D4A, SH3D19, SIX4, SLC31A1, SOWAHC, STEAP1, STEAP3, TEAD1, TEAD3, TEAD4, TJP1, TLCD1, TMEM184A, TMEM54, TOM1L1, TSKU, TSPAN6, TUBA1C, UGDH, VSIG10, YAP1, YES1,
ZBTB45P2

Set: Xanthinuria type II ORPHA:93602
